microRNA set: GO0048814 regulation of dendrite morphogenesis
Species: Homo sapiens
Database: miEAA, miRWalk GO mature

microRNAs (11):
- hsa-miR-124-3p
- hsa-miR-484
- hsa-let-7b-5p
- hsa-miR-192-5p
- hsa-miR-34a-5p
- hsa-miR-25-3p
- hsa-miR-1-3p
- hsa-miR-590-3p
- hsa-miR-335-5p
- hsa-miR-215-5p
- hsa-miR-30c-5p
